Organism: Rattus norvegicus
Source: Gene Ontology annotations
Aspect: biological process
Evidence codes: ISO sequence orthology

Genes annotated directly (1):
- Nkg7 (natural killer cell granule protein 7): involved in, ISO

GO term: natural killer cell mediated cytotoxicity directed against tumor cell target
The directed killing of a tumor cell by a natural killer cell through the release of granules containing cytotoxic mediators or through the engagement of death receptors.
Identifier: GO:0002420
Synonyms: NK cell mediated cytotoxicity directed against tumor cell target
Parent terms: is a natural killer cell mediated immune response to tumor cell; is a natural killer cell mediated cytotoxicity
